Organism: Homo sapiens
Source: ChEA3 tissue library, all tissues
Content: genes co-expressed with the factor in samples of this tissue

Co-expressed genes (300):
DEFB103B, RNASE7, SDR9C7, DEFB103A, LCE3E, CARD18, NLRP10, CRCT1, SLC10A6, KRT23, LCE1B, KRT16P4, LCE3D, XKRX, DLX3, SERPINB7, LCE1A, RNF39, MRGPRX1, KRT17P2, LCE6A, FCHSD1, SERPINA12, DMKN, EIF4A2,
TAF1D, FAM25G, SPRR2D, SDCBP2, SPRR2G, GRHL1, RNF223, FAM25BP, ACP7, RP11-495P10.9, LCE2D, TRAV30, POF1B, CLDN4, IFNK, EIF4A1, SCML2P1, IL36RN, LCE1F, LIPM, LCE1C, SPRR2E, KRT16, CRB3, GCM1,
SLURP1, SPINK5, KLK7, ABCA12, CCKBR, ERVFRD-1, EPS8L1, RP1-20N18.10, SP6, GADD45B, CRYBG2, NECTIN4, NLRP2, TMEM86A, ZNF750, SPRR2B, GRHL3, PGF, VGLL1, KRT6B, KRTDAP, CERS3, MSX2, IGFL3, TRPV3,
GLTP, EHF, LGALS7B, ADM, TFAP2C, PRSS8, AADACL2, CH507-9B2.2, IVL, RP11-831F12.3, FOXI3, PRSS22, PSG7, PLA2G2F, TAF4B, SOWAHC, GPR32, ITPKC, ALOXE3, TNRC18P1, CHAC1, KLK5, RAET1L, PRR9, IL36G,
AP000563.2, FXYD4, NWD2, ADGRF4, LCE2C, KLK8, TMEM79, HSPB8, RP11-544M22.13, EZR, TMPRSS13, ASPRV1, CCNE1, CDSN, IFFO2, NCCRP1, KPRP, BPIFC, TACSTD2, JUP, LAD1, TINCR, CWH43, SULT2B1, DLX4,
STS, AVPI1, RP5-1142J19.2, RAB25, TENT5B, SLC7A2, SH2D5, SDR16C5, RHOD, DSC1, PGLYRP4, SLC2A3, LGALS7, CAPNS2, MUC15, FGF21, PLAAT5, LY6G6C, PERP, TEAD3, SACK1G, KLHL21, CGB3, SUN3, CTC-518B2.8,
PKP3, SPINT1, F11R, LCE2B, TNFRSF12A, LYPD3, ATP6V1C2, CST6, CBLB, ELF3, KAT14, PAPOLA, GLRX5, KRT78, LARGE2, IL20, DNMT3L, HNRNPA1P27, GPR87, TFCP2L1, ERVV-1, KRT16P3, BAIAP2L1, DSG1, LYPD5,
GAPDHP24, TGM1, RP13-39P12.2, SBSN, CSTA, RP11-206P5.2, CTSV, KRT89P, TMPRSS11F, CNTF, CTSL3P, PHLDB3, KRT75, PPIHP1, CLTB, SLC6A14, IGFL2, MPZL3, DNAJC15, MYO5B, KRT6C, CD55, ARHGAP8, FLG, TEKT5,
CGB7, FAM25A, NUP58, KCTD11, VPS4B, EFNA1, NKPD1, S100A14, DSP, DUSP14, KRT17, ATF3, CGB8, CDH1, RDH12, ZNF57, MAB21L4, SFN, RP11-64B16.2, PGLYRP3, MBD1, ESRP2, IRF6, SLC28A3, GSDMA,
CDK7, NET1, SSX4, SSX4B, CLDN7, DSC2, PPL, ELOVL7, ALOX12B, IPPK, GJB3, FHDC1, CEBPA, DUSP5, TMEM54, ATP5PD, HAVCR1, ERVV-2, DUOXA1, ABCG2, ESRP1, SERTAD1, KLF5, GSDMC, ST14,
ARRDC4, LCE1E, IER5, CTH, CDC42BPG, SLC25A25, SLC3A2, WFDC12, CNFN, DLG5, LIPN, ARL5B, SACK1B, FHIP1A, CBLC, KRT6A, KRT80, TP73, MTND4P32, UGCG, LCE2A, SLC7A4, SLC7A8, ANXA8L1, RP11-575G13.2,
ARHGEF5, ATG2A, AC005042.2, ELL, TUFT1, TJP2, EPN3, NBPF5P, SACK1H, SMURF1, PNLIPRP3, RP11-720N19.1, KLF4, EVPL, CCL27, SPRR1B, SERPINB5, PI3, DENND2C, TUBA3E, CT62, ABHD5, PPM1B, ANKFN1, INAVA

Transcription factor: OVOL1 (ovo like transcriptional repressor 1)
